arylsulfatase activity
Escherichia coli K-12, Gene Ontology annotations

Catalysis of the reaction: a phenol sulfate + H2O = a phenol + sulfate.

Identifier: GO:0004065
Synonyms: arylsulphatase activity
Parent terms: is a sulfuric ester hydrolase activity
Aspect: molecular function
Evidence codes: IBA biological aspect of ancestor

Genes annotated directly (3):
- ydeN (putative sulfatase YdeN): enables, IBA
- aslA (putative sulfatase AslA): enables, IBA
- yidJ (putative sulfatase/phosphatase YidJ): enables, IBA
